Organism: Homo sapiens
Source: Enrichr library Rummagene signatures
Set type: gene sets mined from supplementary tables of open-access papers
Resource: https://rummagene.com/

Labelled down (234):
CHRNA7, MAPK8IP1, CDKN2A, ATF4, MAMDC2, KCTD11, CHRFAM7A, TRIB3, SLC16A14, PAPPA2, B4GALNT1, SLC27A3, STC2, NTN4, DNAJB13, SLC6A8, MDGA1, PSD2, CBS, HSPG2, CEACAM7, SYBU, TCEA3, PPP1R14A, LRRC75A,
RAB39B, KCTD4, TIMP3, PLXNB3, DKKL1, PSG6, CRYBA1, GRIN2D, LAMP3, PIM1, PHGDH, GLIPR2, SLC17A7, DAAM2, ANXA1, KIAA0930, SEMA3G, LGR6, SULT2B1, ULBP1, PLEKHG4, KREMEN2, CD9, TNNC1, DLK2,
DUSP16, FOXO6, ULBP2, CCDC136, CEP295NL, CYP3A5, RTN4R, NANOS1, SYNE3, COL4A6, PALM3, ROBO3, STAC2, MAMDC4, JAG2, CORO2A, SLC16A5, PIP5KL1, KALRN, SYNGR3, CACNA1H, GALNT16, MTHFD2, CRISPLD2, ANKRD29,
ADAMTS2, HOATZ, RIMS3, HAPLN3, SDC4, SLC7A11, CHAC1, HPX, TSPAN18, CDKN2B, SLC7A7, SOX18, NOTUM, CEACAM6, ADAMTSL4, S100A3, KLHL4, JUND, PSAT1, MEGF6, FGFRL1, TMEM92, CCDC78, PRPH, FLT4,
TJP3, SNAI1, SHOC1, NFE2, TBL1X, SNX10, TMC6, PPL, FSTL1, JPH2, PLK2, PLAT, VWDE, CARS1, SLC4A3, TRIM67, RHOV, NEURL3, DUSP9, CSPG4, L1CAM, PSG9, TBL1Y, DSG3, EPAS1,
PROC, AHNAK2, NTF4, PCK2, LIMS2, ADAP2, VWA7, ACAP1, PKP3, CAV1, UPK1A, LAMC3, PDGFB, INAVA, PDE6G, ATL1, DMTN, GALNT6, C2CD4C, CEACAM1, GCNT1, ZNF469, CCDC80, MISP, PLAU,
ASNS, CCR10, PSG4, PLCD3, ERBB3, ADCY7, CFD, P2RY2, PSG7, ABCC2, EEF1A2, PNPLA3, ADAP1, SLC1A4, TINAGL1, JDP2, LRRC3, CREB3L1, CRABP2, LZTS3, MKNK2, TUBB2B, CHD5, MISP3, LDLR,
SYNC, MICAL3, ANKRD2, TUBA4A, C1S, TMEM130, SUSD2, NOTCH3, PPP1R16B, ULBP3, SH2D3C, ADM2, SPEG, WNT2B, PKD1L2, MFAP5, TIAM2, HAGHL, MAPK11, MATN3, KLC3, ATF3, TUBB2A, SLC7A5, LAMA5,
DTNA, SNED1, CEACAM5, KRT80, LRRC15, GPIHBP1, PSG1, TAGLN, NNMT, ANO7, MCAM, KRT8, ABCG4, ELF3, TMEM52, ADGRG5, FBXL16, CKB, ARSI, SCD, PSG8, ARMC3, VSIR, PSG3, PLAC8,
SOWAHD, RASGEF1C, PPFIA4, FMNL1, PANX2, GPC1, MYADM, GUCY1A2, NDRG1

Gene list: PMC8649869-EMMM-13-e14351-s012.xlsx-Common Downregulated Elements-264 Common Elements In siY T SRF DOWN And siATF4 SRF DOWN
Study: PMC8649869
